Polyneuropathy
Homo sapiens, DisGeNET, all sources

UMLS: C0152025
Class: Disease or Syndrome

Score 0.3 or more (4):
NMNAT2, EPO, SCP2, PNPLA6

Score 0.1 to 0.3 (63):
IL1B, TTR, ABHD12, GSN, CD59, GDAP1, SLC25A19, MT-ATP6, POLG, PRPS1, AIFM1, SETX, ALAD, ABCD1, ERCC8, DGUOK, EDNRB, ERCC5, ERCC6, FUCA1, GCLC, GRM1, HLA-DQA1, HLA-DQB1, MT-CO3,
MT-CYB, MT-ND1, MT-ND2, MT-ND4, MT-ND4L, MT-ND5, MT-ND6, MYD88, OPA1, PDK3, PDYN, PEX7, PEX12, PMM2, PMP22, PSAP, PEX11B, SNAP29, CYP7B1, MYOT, SLC12A6, COQ7, SEPTIN9, LDB3, RPIA,
ARL6IP1, DMXL2, PIK3R5, DHH, DARS2, NGLY1, TBC1D24, SH3TC2, HYCC1, MTRFR, FGD4, NAGS, BIVM-ERCC5

Score below 0.1, mostly text-mined (89):
FAP, MAG, MPZ, DCLRE1B, ALB, IGHMBP2, VEGFA, PNKP, ARSA, COMT, FCGR3A, GJB1, MME, NF2, PTPN13, SLC5A5, MFN2, KIF1B, SACS, ADH1B, AGT, ALDH2, AMPH, APOA1, B2M,
CAT, MS4A1, SCARB2, CD68, CLU, CRYAB, CD55, ACE, DRP2, EMP1, FANCC, FCGR2A, GNB3, GPX1, GSTP1, HADHB, HLA-DRB1, HSPB2, HTR2C, IL6, KARS1, LMNA, ATXN3, MMP2, MMP14,
MPV17, NCAM1, NEO1, PNP, PHEX, POMC, MAPK3, PRNP, S100B, SBF1, SMN1, SOD1, SOX1, SPP1, TRIM21, SURF1, SERPINA7, TKT, DEGS1, PDXK, DNAJA3, BAG3, MAD2L1BP, SCO2, POSTN,
PARK7, ATP13A2, BSCL2, B3GAT1, CRBN, KRT20, JPH1, DPYSL5, CWC22, REEP1, SPG11, NAA50, NTNG2, NRSN1
